# Serinc1

Organism: Mus musculus
Source: miEAA, NPInter mature

microRNAs (8):
- mmu-miR-1894-3p
- mmu-miR-300-3p
- mmu-miR-218-1-3p
- mmu-miR-211-5p
- mmu-miR-343
- mmu-miR-1982-3p
- mmu-miR-204-5p
- mmu-miR-298-5p
